ZNF112 (Homo sapiens): relations recorded in MSigDB transcription factor motif sets

ZNF112 has its expression controlled by ELK1; STAT3; STAT5A; STAT5B.